# Dysfunctional T cell, Lung, Lung Cancer

Organism: Homo sapiens
Source: CellMarker 2.0
Tissue: Lung
Condition: Lung Cancer

Marker genes (10):
- TOX (thymocyte selection associated high mobility group box): experiment (PMID 32222046)
- CTLA4 (cytotoxic T-lymphocyte associated protein 4): experiment (PMID 32222046)
- TIGIT (T cell immunoreceptor with Ig and ITIM domains): experiment (PMID 32222046)
- ENTPD1 (ectonucleoside triphosphate diphosphohydrolase 1): experiment (PMID 32222046)
- BTLA (B and T lymphocyte associated): experiment (PMID 32222046)
- HAVCR2 (hepatitis A virus cellular receptor 2): experiment (PMID 32222046)
- CD200 (CD200 molecule): experiment (PMID 32222046)
- TOX2 (TOX high mobility group box family member 2): experiment (PMID 32222046)
- LAG3 (lymphocyte activating 3): experiment (PMID 32222046)
- PDCD1 (programmed cell death 1): experiment (PMID 32222046)

Papers: T-cell exhaustion interrelates with immune cytolytic activity to shape the inflamed tumor microenvironment. The Journal of pathology 2020 (PMID 32222046)
